Organism: Homo sapiens
Source: Enrichr library Rummagene signatures
Set type: gene sets mined from supplementary tables of open-access papers
Resource: https://rummagene.com/

Labelled up (312):
ABCC9, ACKR3, ACTA2, ADAMTS5, ADARB1, ADGRA2, ADGRF5, ADGRL4, AEBP1, AHNAK2, ANGPTL2, APOLD1, ARHGAP29, ARHGAP6, ARHGEF10, ARHGEF26, ARHGEF3, ASPN, B3GALNT1, BAG2, BCAT1, BCL6, BHLHE22, BICC1, C1R,
C1S, C3, C4A, C4B, C4B_2, CACHD1, CALD1, CAV2, CAVIN1, CAVIN3, CCDC3, CCL2, CCL20, CCN1, CCN2, CD109, CD248, CD93, CDH13, CDH2, CDH5, CDKN1C, CES1, CES1P1, CH25H,
CHRM3, COL6A1, COL6A2, CREB5, CRISPLD2, CSRP2, CTSK, CXCR4, DBN1, DDX3Y, DENND5A, DIP2C, DLC1, DNAJC6, DPYSL3, DUOX2, DUSP6, ECM1, EFEMP2, EGR1, EGR2, EGR3, EHD2, ELN, EMILIN1,
ERG, FAM20C, FAT4, FBN1, FERMT2, FGD5, FIBIN, FILIP1L, FLNA, FN1, FOS, FOSB, FOXC1, FRMD6, FRY, FSTL1, FZD7, G0S2, GAL, GAS1, GEM, GJA1, GLIS2, GREM1, GUCY1A1,
GUCY1B1, HAS2, HBEGF, HEG1, HELZ2, HEY2, HSPG2, HTRA1, HTRA3, ID4, IFI44, IGDCC4, IGF2, IGFBP3, IGFBP5, IL17RD, IL33, INMT, IQCJ-SCHIP1, IRS1, ISLR, ITGA5, ITGA9, JUN, JUNB,
KATNAL1, KCNH2, LAMA4, LAMB2, LAMC1, LARP6, LAYN, LDLR, LHFPL6, LIMCH1, LPL, LRRC32, LSAMP, LTBP1, MAFB, MAFF, MAP1A, MCAM, MLLT11, MMP2, MN1, MNDA, MORN5, MRAS, MRC2,
MSN, MTURN, MXRA7, MYADM, MYH10, NID1, NNMT, NR4A1, NR4A2, NR4A3, NRN1, NRP2, NRXN3, NT5DC3, NTM, NUAK1, NUMBL, NXN, OAS2, OAS3, OLFML2A, PALLD, PALM2AKAP2, PBX3, PCDHA1,
PCDHA10, PCDHA11, PCDHA13, PCDHA2, PCDHA3, PCDHA4, PCDHA5, PCDHA6, PCDHA7, PCDHA8, PCDHA9, PCDHAC1, PCDHAC2, PCDHGA1, PCDHGA10, PCDHGA11, PCDHGA12, PCDHGA2, PCDHGA3, PCDHGA4, PCDHGA5, PCDHGA6, PCDHGA7, PCDHGA8, PCDHGA9,
PCDHGB1, PCDHGB2, PCDHGB4, PCDHGB5, PCDHGB6, PCDHGB7, PCDHGB8P, PCDHGC3, PCDHGC4, PCDHGC5, PCP4, PDE4B, PDLIM4, PDZD2, PDZRN3, PECAM1, PENK, PHF20L1, PHLDB2, PLEKHO1, POPDC2, PPFIBP1, PPL, PRNP, PRRX1,
PTBP2, PTGS2, PXDN, PYHIN1, QKI, RAB31, RAB34, RAMP1, RASSF8, RBMS1, REEP1, RGS1, RGS5, RHOB, ROBO4, ROR2, S100A4, S100A8, S1PR3, SAA1, SAA2, SAMD4A, SCHIP1, SDC2, SELENOM,
SEMA3A, SERPINF1, SERPING1, SGCD, SHANK3, SIK1, SLC2A14, SLC2A3, SLC43A3, SLC8A1, SMARCA1, SMPX, SMTN, SOBP, SOCS1, SOD3, SORBS2, SOX18, SPOCK1, SPTBN1, SRP19, ST6GAL2, STON1, STON1-GTF2A1L, SYT1,
TACC1, TACR2, TAGLN, TCF4, TGFB1I1, THBD, THBS4, TIMP2, TIMP3, TLN1, TMEM200A, TNC, TNFAIP2, TPM2, TPST1, TRA2B, TRIB1, TRIB2, TRNP1, TSHZ2, TSPAN18, TSPAN2, TSPAN4, TUBA1A, TUBB6,
TUBG2, USP13, VEGFC, VGLL3, VIM, VWF, WASF3, WFDC1, WWTR1, ZCCHC24, ZEB1, ZFP36

Set: PMC4023701-1476-4598-13-46-S1.xls-Tumor-like UP-PNMAL1
Study: PMC4023701
